Organism: Homo sapiens
Source: Harmonizome dataset DisGeNET Gene-Phenotype Associations
Set type: phenotype
Association: gene-phenotype associations curated from genetic association studies
Measurement: genetic association by data aggregation from genome-wide association and other genetic association studies

Genes (7):
ARSB, BHMT, BHMT2, CBS, DMGDH, HOMER1, TXNRD1

Set: Selenium Measurement
Link: https://www.disgenet.org/browser/0/1/0/C0373721
